# Jeune syndrome

Organism: Homo sapiens
Source: Enrichr library Rare Diseases GeneRIF ARCHS4 Predictions
Set type: genes associated with a disease
Resource: https://www.ncbi.nlm.nih.gov/gene/about-generif

Genes (200):
CFAP43 CFAP221 CFAP263 ECT2L BPIFB1 CYP4B1 SPEF2 DNAH2 CFAP144 SAXO4 TMEM232 TSPAN1 DNALI1 DNAI1 DNAH6 TCTN1 ROPN1L DNAH7 CFAP100 CFAP77 TMEM190 VWA3B CNGA4 LRRC43 TTLL9
MARCHF10 DNAI3 INTU CD164L2 CFAP126 FRMPD2 DYNLRB2 WFDC6 DTHD1 PLEKHS1 RSPH4A TUBA4B CFAP70 HYDIN CCDC187 DRC3 NSUN7 NWD1 RP11-467J12.4 CCDC190 AGBL2 TEKT2 TEX9 MS4A8 SPMIP6
DNAI2 TEKT4 SCGB1A1 DRC9 CFAP276 IFT57 DRC7 DCDC2B STK33 CFAP141 GAS2L2 ZNF474 CIBAR2 CFAP65 CCDC40 CR392000.1 CFAP57 LDLRAD1 ODAD2 CDHR3 ERICH3 TIPE1 CLIC6 CHST9 ADGB
EFCAB12 LOC102723475 DCDC1 CLXN PRR29 DNAH3 CC2D2A FAM216B SPA17 TSPAN19 C11orf97 CFAP90 CFAP91 BBOF1 ODAD3 NPHP1 CCDC33 EFHB PIERCE1 CXCL17 SLC44A4 CFAP157 CFAP44 TTLL10 VWA3A
WDR38 LRRC23 PLEKHA5 TMEM231 CABCOCO1 CIMAP3 IFT22 CAPSL C11orf16 ALDH3B1 SPEF1 CFAP45 SCGB3A1 C6orf118 CFAP206 RSPH10B TTC29 FHAD1 DNAL1 DNAH9 FANK1 FOXJ1 ODAD4 DNAAF3 TCTN2
NEK11 IFT172 ODAD1 HOATZ DNAH12 CCDC60 DRC1 NHLRC4 DNAH10 TMEM67 SPAG17 SPAG6 CDHR4 CFAP184 SPAG8 STOML3 SNTN C1orf87 TTC21A NEK10 FAM227A LRRC71 AK7 TOGARAM2 RSPH1
ABCA13 DNAH11 DYDC2 SEC14L3 CYP2F1 DNAAF1 DUOX1 MAPK15 PPIL6 WFDC2 CFAP73 MAP3K19 MORN5 EFHC1 CETN2 RFX3 CFAP53 KIF19 SPATA18 CRACDL SAXO2 ZBBX APOBEC4 CCDC78 C7orf57
ZMYND10 PLEKHG7 FAM81B ANKRD66 CROCC2 CCDC146 LRRC46 CFAP52 TEKT1 C2orf81 ARMC3 CEP126 UBXN10 CFAP46 LRRC10B RIBC1 DNAH5 DZIP1L CIMIP1 CAPS LRRIQ1 CCDC17 TPPP3 KIAA2012 MDH1B
